Gene set: Paget disease extramammary
Species: Homo sapiens
Database: Enrichr library Rare Diseases AutoRIF ARCHS4 Predictions
Set type: genes associated with a disease
Resource: https://amp.pharm.mssm.edu/geneshot/

Genes (200):
ABCC1, ABCD1, ACIN1, ACTN4, ADAM15, ADAR, ADIPOR2, AKT1, ANAPC2, ANKRD52, ANXA11, AP1B1, AP3D1, APH1A, ARAP1, ARFGEF2, ARHGEF11, ATXN7L3, B4GALT5, BAG6, BCL3, BCL9L, BLTP2, CALR, CANT1,
CAPN1, CAPNS1, CARM1, CAST, CCAR2, CDC42BPB, CENPB, CERS2, CHMP4B, CHPF2, CLPTM1, CLUH, CMTR1, CNOT1, CNOT12, COPG1, CORO1B, CTDSP1, CTNNA1, CTNND1, CYFIP1, DCAF15, DIAPH1, DLST, DNAJC5,
DNM2, EHBP1L1, EIF3B, EIF4G1, ELF4, ELMO3, ERF, ERGIC1, ESRRA, F11R, FAM120A, FBRS, FLII, FOSL2, FURIN, GAA, GAK, GANAB, GATAD2A, GCN1, GIPC1, GNB2, GPR107, GRINA, GRN,
HDGF, HDLBP, HIRA, HNRNPUL1, IGF2R, IL13RA1, ILRUN, INF2, INPPL1, INTS1, ISY1-RAB43, JUP, KDM2A, KDM5C, KHNYN, KIAA2013, KLF16, LAD1, LAMP1, LASP1, LRP10, LRRC59, LSR, MAN2B1, MAPKAPK2,
MARK2, MGAT1, MGAT4B, MINK1, MLEC, MOGS, MVP, MYH9, MYO1C, MYO1D, MYO9B, NACC1, NDST1, NFE2L1, NHSL3, NIBAN2, NOP9, NUCB1, OGDH, OGFR, P4HB, PACSIN2, PBX2, PCNX3, PHRF1,
PICALM, PIEZO1, PKP3, PLCB3, PLEKHM2, PLXNB2, PNPLA6, PPP6R1, PRKCSH, PRRC2A, PSMD3, PTBP1, PTPA, PXN, RAB1B, RAB35, RAB5C, RAD23B, RNPEP, RPS6KA4, RRBP1, RXRA, SACK1H, SBNO2, SCAF1,
SDF4, SEC16A, SEC61A1, SEPTIN9, SERINC2, SH3BP5L, SLC27A4, SLC39A7, SLC4A2, SLC9A1, SMARCD2, SMG5, SP1, SPINT1, ST14, STAT6, STK24, SUPT6H, SURF4, SZRD1, TAOK2, TBC1D2B, TBC1D9B, TFE3, TGOLN2,
TICAM1, TJP2, TLN1, TM9SF3, TMBIM1, TMEM127, TMEM63B, TNIP1, TPD52L2, TRAF7, TRAPPC10, TRIM25, TRIP12, U2AF2, UBE2Z, UPF1, USP19, VASP, VPS37C, WDR1, WDR81, XAB2, ZDHHC5, ZDHHC7, ZNF710
